Organism: Xenopus laevis
Source: Alliance of Genome Resources disease annotations
Evidence codes: IEA electronic annotation

Associated genes (1):
- acbd5.L (acyl-CoA binding domain containing 5 L homeolog): implicated via orthology, IEA based on ACBD5 (Hsa)

Disease: retinal dystrophy with leukodystrophy
A peroxisomal disease that is characterized by a peroxisomal enzyme deficiency caused by impaired very long chain fatty acid (VLCFA) metabolism and that has material basis in homozygous mutation in the ACBD5 gene on chromosome 10p12.
Identifier: DOID:0080946
Synonyms: ACBD5 deficiency; RDLKD
Parent terms: is a autosomal recessive disease; is a leukodystrophy; is a retinal disease; is a peroxisomal disease
